Organism: Mus musculus
Source: Enrichr library Allen Brain Atlas 10x scRNA 2021
Set type: marker genes of a cell type
Resource: https://portal.brain-map.org/

Up-regulated or higher (43):
- Hcfc1r1 (host cell factor C1 regulator 1 (XPO1-dependent))
- Mgat5b (mannoside acetylglucosaminyltransferase 5, isoenzyme B)
- Gab2 (growth factor receptor bound protein 2-associated protein 2)
- Tbl1x (transducin beta like 1 X-linked)
- Bcat1 (branched chain aminotransferase 1, cytosolic)
- Mir670hg (MIR670 host gene (non-protein coding))
- Stat5b (signal transducer and activator of transcription 5B)
- Megf11 (multiple EGF-like-domains 11)
- Rgmb (repulsive guidance molecule family member B)
- Enho (energy homeostasis associated)
- Plppr1 (phospholipid phosphatase related 1)
- Mamld1 (mastermind-like domain containing 1)
- Hmbox1 (homeobox containing 1)
- Rgs8 (regulator of G-protein signaling 8)
- Celf6 (CUGBP, Elav-like family member 6)
- Yjefn3 (YjeF N-terminal domain containing 3)
- Adarb1 (adenosine deaminase, RNA-specific, B1)
- Sorcs2 (sortilin-related VPS10 domain containing receptor 2)
- Abcb10 (ATP-binding cassette, sub-family B member 10)
- Grb10 (growth factor receptor bound protein 10)
- Lgr4 (leucine-rich repeat-containing G protein-coupled receptor 4)
- Acbd5 (acyl-Coenzyme A binding domain containing 5)
- Pip4p2 (phosphatidylinositol-4,5-bisphosphate 4-phosphatase 2)
- Cited2 (Cbp/p300-interacting transactivator, with Glu/Asp-rich carboxy-terminal domain, 2)
- Intu (inturned planar cell polarity protein)
- Zhx3 (zinc fingers and homeoboxes 3)
- Tnfaip8l3 (tumor necrosis factor, alpha-induced protein 8-like 3)
- Mrpl45 (mitochondrial ribosomal protein L45)
- Gng4 (guanine nucleotide binding protein (G protein), gamma 4)
- Tnks (tankyrase, TRF1-interacting ankyrin-related ADP-ribose polymerase)
- Csdc2 (cold shock domain containing C2, RNA binding)
- Egln3 (egl-9 family hypoxia-inducible factor 3)
- Dpysl5 (dihydropyrimidinase-like 5)
- Gm29514 (predicted gene 29514)
- Lima1 (LIM domain and actin binding 1)
- C1galt1 (core 1 synthase, glycoprotein-N-acetylgalactosamine 3-beta-galactosyltransferase, 1)
- Chrna7 (cholinergic receptor, nicotinic, alpha polypeptide 7)
- Sfxn1 (sideroflexin 1)
- Ell2 (elongation factor for RNA polymerase II 2)
- Mtss2 (MTSS I-BAR domain containing 2)
- Lrrc58 (leucine rich repeat containing 58)
- Cacng4 (calcium channel, voltage-dependent, gamma subunit 4)
- Pbx3 (pre B cell leukemia homeobox 3)

Down-regulated or lower (36):
Adcy1, Adcy2, Agbl4, B230209E15Rik, B4galt6, Baiap2, Bmerb1, Brinp1, Cacna1a, Camk1d, Cdr1os, Cnksr2, Cntn3, Dgki, Dlgap2, Dok6, Elavl4, Ensa, Epha5, Fbxw7, Gabra1, Gm48091, Gng13, Gria3, Grm7,
Kcnma1, Nell2, Pde4b, Phf24, Prickle1, Ptprg, Scn1b, Gda, Slc8a1, Stxbp5l, Sybu

Set: Mouse 36 Sncg
